# PSMA3

Organism: Homo sapiens
Source: miEAA, NPInter mature

microRNAs (11):
- hsa-miR-613
- hsa-miR-144-3p
- hsa-miR-106b-3p
- hsa-miR-300
- hsa-miR-381-3p
- hsa-miR-382-5p
- hsa-miR-378a-5p
- hsa-miR-409-5p
- hsa-miR-346
- hsa-miR-301b-3p
- hsa-miR-378c
